Car5b
Mus musculus, miEAA, miRTarBase mature

microRNAs (40):
- mmu-miR-105
- mmu-miR-1188-5p
- mmu-miR-1194
- mmu-miR-1264-3p
- mmu-miR-126a-5p
- mmu-miR-129-1-3p
- mmu-miR-129-2-3p
- mmu-miR-150-5p
- mmu-miR-1895
- mmu-miR-1896
- mmu-miR-291a-3p
- mmu-miR-294-3p
- mmu-miR-295-3p
- mmu-miR-296-3p
- mmu-miR-297b-3p
- mmu-miR-302a-3p
- mmu-miR-302b-3p
- mmu-miR-302d-3p
- mmu-miR-3064-5p
- mmu-miR-3085-3p
- mmu-miR-3097-5p
- mmu-miR-3099-3p
- mmu-miR-3110-5p
- mmu-miR-363-5p
- mmu-miR-369-3p
- mmu-miR-374b-5p
- mmu-miR-466a-3p
- mmu-miR-466b-3p
- mmu-miR-466c-3p
- mmu-miR-466d-3p
- mmu-miR-466e-3p
- mmu-miR-466n-3p
- mmu-miR-466p-3p
- mmu-miR-467g
- mmu-miR-5125
- mmu-miR-5127
- mmu-miR-667-3p
- mmu-miR-669m-3p
- mmu-miR-709
- mmu-miR-876-5p
